Organism: Homo sapiens
Source: LncTarD

Positively regulated targets (3):
- HMGA1 (high mobility group AT-hook 1): Gastric cancer, ceRNA(miR-195), cancer progression(+);cell metastasis(+); PMID 31104318
- PYCR1 (pyrroline-5-carboxylate reductase 1): Breast cancer, ceRNA(miR-140-3p), cell proliferation(+);apoptosis process(-); PMID 30810442
- WEE1 (WEE1 G2 checkpoint kinase): Retinoblastoma, ceRNA(miR-497), cell proliferation(+);cell migration(+);cell invasion(+);apoptosis process(+); PMID 33986660

Negatively regulated targets (1):
- SHC1 (SHC adaptor protein 1): Non-small cell lung cancer, apoptosis process(-); PMID 28231726

Targets, other relation (1):
- TAF15 (TATA-box binding protein associated factor 15): Colorectal cancer, interact with protein, cell proliferation(+); PMID 31887411

Regulator (lncRNA or gene): TRPM2-AS (TRPM2 antisense RNA)
